# REST (part 4 of 4)

Organism: Homo sapiens
Source: Harmonizome dataset ENCODE Transcription Factor Targets
Set type: transcription factor
Association: target gene-transcription factor associations by binding of transcription factor near transcription start site of gene
Measurement: transcription factor DNA-binding by ChIP-seq

RE1-silencing transcription factor. This gene encodes a transcriptional repressor that represses neuronal genes in non-neuronal tissues. It is a member of the Kruppel-type zinc finger transcription factor family. It represses transcription by binding a DNA sequence element called the neuron-restrictive silencer element. The protein is also found in undifferentiated neuronal progenitor cells and it is thought that this repressor may act as a master negative regular of neurogenesis. Alternatively spliced transcript variants have been described [provided by RefSeq, Jul 2010] (NCBI Entrez Gene Database, 5978)

Genes, continued:
PLA2G4C, LOC339803, PCDH10, DNAAF1, NMNAT1, KANSL1, GAL3ST4, MRPL22, FOXRED1, HCST, MFSD12, GDNF, PFN1P2, CHST13, DNAJB6, EPB41L4A-AS1, DNAJB4, ORC6, DLX6-AS1, GOLM2, MIR155, DYTN, GNG10, CCDC9, PARP9,
ING3, B3GALNT1, FGF14-IT1, NMNAT3, FUT6, GORAB, ISOC1, DPF3, ARFGAP3, HSPA4L, AFDN-DT, NCAM2, MTMR2, CFAP276, FKBP8, PPAT, LMNB1, KRT19, AARSD1, ENDOV, KLC4, MGAT4A, RBBP9, IRAG1-AS1, GEMIN2,
CTNNBL1, B2M, DBP, BATF2, ABCD1, POLR2K, MIR4479, EEIG2, ADAR, ALDH4A1, CERT1, ANKMY2, CGREF1, MAPK4, RBKS, MIR128-2, BCL9, EED, NBEAL2, POLR1A, GPR149, HEMK1, DEFB129, PAK1, KCNMA1,
MAD2L1BP, METAP1, CEP104, NDUFA3, DEPDC1, ALB, MTPAP, NEK3, GNAQ, HROB, RABEP2, PAFAH2, KCNB1, ARL16, ABRAXAS1, NUP37, MYO18B, GNGT2, MIER1, CFAP126, PLXDC1, H2AC16, MED1, PLCH2, CIMAP3,
PRRC2A, BOLA2B, DCHS1, ADH6, PCDHGA7, GNAI2, RASAL2, PCGF2, ETV3, JAK3, TWNK, OST4, ANXA13, NAF1, CRKL, MAT2B, CHCHD5, FOXG1, HDAC1, MCM5, DAGLA, EPS8, ATP2A3, HERC3, LOC220729,
EMP2, ENTPD4, POT1, PER3, EHD4, RELL1, PTGER4, FZD5, FAM221B, CTBP2, KCNAB2, AGO4, C19orf47, KRTAP4-7, FOSB, GNG5, CACNB3, MIR2861, PCIF1, PKP1, ANKRD6, LRATD2, H2BC3, PIP5KL1, PLXNB2,
NEURL4, GRIPAP1, HUS1, MIOS, CTR9, LAMP1, LLGL1, LRRC45, PFKM, ATP5ME, DNMT3B, CNN2, MIR3143, EMC8, DDX43, BAGE2, RFX4, CAMK2N2, DDX55, ADAMTS7, DSCR8, ANKRD30BP2, BPESC1, CIPC, PROX1,
COL4A6, RBM3, FOSL2, HNRNPR, MAP3K10, PNMA8B, MISP, MIR9-2HG, PMFBP1, ARID3A, EPS8L1, CORO1C, NCR2, ATG101, GLOD4, MIR4441, PRDM2, JADE2, ZFTRAF1, BEX4, GID4, DRAXIN, DLGAP5, TENT5A, MTRES1,
ASF1A, FPR3, DENND4B, MIER2, COX15, NAP1L4, EMP1, C1orf116, PRMT9, LINC00426, AK2, C19orf33, CCNDBP1, PSMC4, NACC1, AMDHD1, BICC1, KCTD14, NPR3, AGO2, PRPF18, CCDC157, GPAA1, IMPDH1, CLASRP,
IGFBP6, CDKN1A, MICOS10, DEDD, HOXB9, DNAAF3, IVNS1ABP, ETFDH, ARMC7, FKBP15, POLL, MSH2, CREB1, DHDH, POLA2, ITGB3, ANKRD34C, MTHFD2L, GTF2IRD1, FHIP2A, PGP, FBXW8, CISD2, SLC49A4, FLOT2,
PHYH, PDZD2, PHKG2, EXOC1, CSTF3, CUX1, FBLN7, NRG1, FADS6, MINDY1, PRDM7, GRIA4, MIRLET7E, CLVS1, NQO2, LYSMD3, PLEKHA3, H3C15, CEP295, NTNG2, MTRR, RBM11, ACAN, CSDC2, BBS1,
OARD1, POLR2G, PHF2, LSM2, FCF1, PARK7, KAT6B, SLC49A3, CYP4F35P, MRPL24, EXO1, FAM66B, LY6D, DOLPP1, CHCHD3, KIRREL2, LACTB2, PTPRA, DNAJA4, PLXNA4, PUS1, EIF2AK2, NHLRC2, MIR4461, NOCT,
CDK7, NGLY1, FIRRM, MCM6, LEMD1, ADAM8, FER1L5, CLUL1, NMU, CGN, CDC27, CALCOCO1, OR51T1, MED9, C1orf174, FBXL2, FZD7, DOC2A, ARHGAP5-AS1, PDE8B, DIPK2A, LOC100506207, MTX1, KAZALD1, OTUD4,
LAYN, PTK7, NAPA, CEND1, BMPR1B, MOCS2, API5, MTRF1, METTL26, FAM138A, KLHL20, PAM, EIF2A, HCG11, PEX2, ATOH8, CPNE6, ARL5B, CIBAR1, NFE2, GM2A, NIM1K, CHCHD2, DDX59, NRIP1,
FAM135A, CITED4, KANSL2, HTT-AS, DHX30, ELP3, NGRN, ENTPD3-AS1, CDK16, RALYL, FGF10, CALM2, CRTAP, CHRNA7, GNAI3, MSL3, RBM5, NBN, LTBR, ASCL4, HERC2P3, ADAM10, APLN, CELF6, BAZ2A,
MYL10, LUC7L2, MATN3, NCKAP1L, AVPR2, GJB1, CASZ1, GTF2B, B3GALT2, CASP10, GMFB, ANXA4, GLUL, GALNT12, EIF3I, ABHD8, ALS2, LINC00467, LHPP, LAMC1, C9orf163, GAGE12D, LAMA4, ASIC2, FRAS1,
HPR, PKP4, MAPK8IP1, ARHGAP11A, CISH, LOC100286922, DISC1, GPR137, BMAL2, LINC01549, ABHD15, EID3, FAF2, MORN2, MIR3654, NTRK3, LINC00574, MIR99B, NPTX1, CRYAB, HAUS8, LOC284865, DPY19L2P4, COBL, ARMCX5,
FAM86C1P, LINC02381, PPP1R3D, HSPA1L, FAM86B2, ANKRD52, PPP1R14B, MIR516B2, C5orf22, LOC100287944, PITRM1, PPP1CA, DNAJB14, PPHLN1, RBM14, HCFC2, PWWP2B, OTOP3, CCDC87, ACKR3, DDX23, KCTD17, MAGI2-AS3, LENG1, CS,
H2BC11, MYO1C, GRM1, ASXL3, DDX41, FHIP1B, FAM138F, H1-10-AS1, POM121L4P, PLSCR2, HOXB8, EXOSC9, BRAP, NUDT10, MTRF1L, CPLX2, FTCDNL1, C16orf96, HS3ST3B1, CALR, BRF2, CHMP4C, DNLZ, RAB5IF, AKAIN1,
DDI2, CYP1B1, CEP192, ATP13A2, ABCC5, FNBP4, ELOVL5, HOOK1, MAGT1, INPP5K, MIR941-2, MIR4664, ERLEC1, IL18BP, LOC100270746, GATB, PLEK, MRPS14, RBAK, DOCK3, IL18RAP, HMGN4, CENPV, VIRMA, HELLS,
ISG20L2, LTB4R2, PGM3, ATF2, PDGFD, RAB3GAP2, CFAP90, PLEKHH2, IL17C, HENMT1, CDCA4, ABR, ADAMTSL5, CTAG1A, NRDE2, GPR139, CMC2, FUT5, FMO5, GPS1, ATP6V1B1, CEP89, HDAC5, ALDH2, EPS8L2,
BLOC1S5-TXNDC5, CPAP, PPARD, ICAM1, RAPGEF2, PCNA-AS1, LOC100130992, GRN, CAVIN1, PTPN5, ETS2, PROB1, ABCB4, FEV, EEF1E1-BLOC1S5, GOT2, RAB8A, CARS1, RERG, MLXIPL, CUTA, MIR4672, CHAT, DHX58, FAM124A,
FUT9, ELAVL2, FLT1, DNAJC1, RCAN3, DDAH1, RAP1B, PDHX, ACER3, PHKA2, DPF1, MRPL43, NDUFB9, MRNIP, ACAT1, ABCC6P2, CLN5, HNRNPL, C5, MLST8, MOXD2P, FLJ33534, GABPB1-IT1, PATJ, PNKD,
LMX1B, MRPS7, PLEKHA8P1, H19, PAH, IFI27L1, PUSL1, EPB41L4A, PRSS21, PTPRF, LONP2, ASNS, PMF1, CSH2, BCL7C, MAML2, LRRC14B, FBXL5, CAPN2, ARL10, ELMO3, FERMT3, CHP1, MIR9-3, HSPB6,
PTCHD1, PHF1, GLUD1, ATP6V0D1, KRTAP4-12, FRS2, CCL25, NRCAM, LENG8, EXOC2, NDC80, KPTN, MSRB2, GPX2, MYH7B, CTSL, LOC392232, NEBL, ANKRD16, CCNH, LOC101928991, GLG1, GNG4, GTF2F1, DHX57,
NSUN5P1, DDX3X, FAT4, FAM222A, MIR3148, MIR3193, MIR4729, C11orf58, FCAMR, ATP2B2, AP4B1, PTH2, CEACAM21, CRYGD, PDLIM5, GATAD2B, MYPOP, FEN1, MRPL41, HFM1, HERC4, DRD3, ISOC2, CPSF4, DES,
CMYA5, ERBIN, MID1IP1, HERC2P4, MIR941-4, COL9A3, CYP2E1, JAZF1-AS1, CYTOR, C16orf78, PA2G4, ASAP1, CR1L, KBTBD4, OPRM1, GDF11, ADARB2-AS1, RACGAP1, FBXW5, CAMKK1, COX5B, PLEKHO1, GOLGA8A, RFC1, MIR3188,
PIGW, NSL1, NFAM1, KIAA1549L, WDCP, SLEAR, GUCY2EP, BTBD8, LINC01816, COL19A1, PROM1, CHMP1B, AMHR2, PRICKLE1, PLCG1, CPNE8, EXOC5, BRSK2, PIH1D2, CTDSP1, GPIHBP1, CNOT6L, HMOX2, INTS9, MSH6,
FAN1, NUP42, MAFA, MIR1245A, IMPDH2, NDC1, N4BP3, FARP1, CALHM6, DZIP3, CHRND, RABAC1, INSIG1, HSPA12A, FAM131B, NIPSNAP1, ELMOD3, APOA2, ANKRD44, PGS1, GPR61, OSER1, RAI14, H3-3A, IP6K1,
AGR2, LGALS8-AS1, FDFT1, COPB1, BSG, MIR19A, MARVELD1, CDS1, IRS2, KRTAP2-2, PTK6, C4orf33, LIN52, NPY5R, ECE2, ACOT2, PADI4, BAGE3, DAG1, NRDC, MICOS10-NBL1, ERI3, MRPL38, PA2G4P4, MESP2,
LAMP3, LOC339807, JSRP1, CDC23, MAMSTR, MIR3655, LAMTOR3, MIR1185-1, PCBP2, FMC1, EHBP1L1, FGF12, ACVR1B, KNTC1, MIR620, CACNB4, PM20D2, PPP4R4, MARCHF11, RAB18, FUBP1, ABHD2, LOC100287015, CELA2A, RANBP1,
MRPL1, ACTL6A, ITIH1, RAD51AP1, CEP85L, CPTP, ARHGEF39, GDF9, FGF7P6, KBTBD11, NTF4, TLE5, HTR1F, RALGAPA1, RAB6A, PLOD3, IQCJ, CMC4, ACE, NSUN6, AXDND1, PARP4, MNAT1, CHD1, DNAI7,
MAGEL2, CCDC107, PCMT1, GPRC5C, LUZP2, PDZK1, GSN, GATA3, CMTM7, EMC10, FAS-AS1, PIGN, KDM6A, MARF1, MIR100HG, KYAT3, MIR3936, LSM1, PGM2L1, DR1, LOC100093631, GATA4, CFAP20DC, G3BP2, ACTR3,
PRKAG2, DRC7, PARP11, C2CD5, FKTN, MIR3621, HSPB3, PSMD10, MIR595, POFUT1, CORIN, CD2BP2, MICU2, AKAP5, MIB1, CCDC169-SOHLH2, CISD1, APEH, RAB3D, MARCKS, ACYP1, CNNM4, HOMEZ, GLDC, HSD17B11,
MIR550A2, RAB32, RC3H1, PVR, ABHD17C, IQCB1, CASP4, RBP1, ANKRD13B, PNMA2, EREG, ADHFE1, IRAK1BP1, FAM221A, FGF13, ITPR3, MAN1A2, IL17B, BRI3, CLASP2, POMZP3, IKBKG, PCDHGC3, CD151, GNPTAB,
GALNT15, DNAH14, LMO3, MIR596, IFT25, NAPG, IRX1, INPP4A, NPPB, PAOX, INIP, H1-10, MRM2, IVD, GOLIM4, CD164, IFT20, ASTE1, FEZ1, IQGAP2, PAGR1, CGB2, NLRC4, LILRA2, LHFPL6,
MAP4, DPAGT1, FBXO31, CASC3, PLSCR1, C2orf42, ALG13, PAXIP1, MAST1, MAD2L2, KLHL4, RAE1, ZBED8L, EXOG, CYP4F24P, TASOR2, INTS5, BSN, GNL3L, MIR4266, KEAP1, NWD1, PHGDH, KLHL7, ARHGEF40,
CPD, LAMTOR4, CDK15, BUD13, DTYMK, DHRS13, GLB1L2, DKC1, MUTYH, HOXD9, MIR4784, ACIN1, MAD2L1, ENPP2, GLRX3, BTBD1, EIF2AK3, DCAF15, EEF1E1, ALYREF, RTL10, IKZF3, NIT2, TMT1B, EIF5B,
BMERB1, APOBEC2, NAIF1, MIR365A, GALNT10, ARSJ, HDGFL2, POU4F1, DPCD, LMO2, GNPNAT1, CXCL3, NHLRC1, MNDA, FRG1, NEXMIF, RABL2A, HES4, MIR4674, CAAP1, ABHD5, FGF11, MCOLN2, ARL8B, MFSD6,
ALG6, DCAF12, NOVA2, JKAMP, CALB2, MIR200C, DEFB106B, MRI1, ADCYAP1, ELP1, NKAP, PANK3, ATF3, MIR3190, KIF3A, CLSPN, CRPPA, EIF2S3, CIMAP1B, FOXO1, PABPC1L, FAM219B, NIFK, RCCD1, HECA,
DDB1, ABCC11, SLC66A2, ACRBP, AGA, PRPF31, ATE1, LRIG1, NFE2L2, OR51B5, CNNM1, CDH8, H2BC7, C8G, PCDHA7, ADAM33, PHF14, REEP4, DERL3, ARHGAP28, COQ10A, KANK2, POLR3B, MTUS1, P3H2,
PTPN9, PNPLA8, NUFIP1, RBM47, RALGPS1, NPB, CECR3, MTIF2, MTRNR2L2, DPM1, CDC42EP4, CD1B, GOLGB1, MAPRE3, AKT1S1, NYNRIN, C7orf25, CIRSR, FNDC11, NELFB, ERBB3, AK9, BEND5, CMTM6, RAF1,
ARG1, EBF2, MUC2, CADPS, LOC100130691, PPP1R35, FOXL2NB, HHIPL2, PDLIM7, RABGAP1, LRRC14, CACNA1C, GLI3, CCER2, MIR4678, OTX1, CCDC18, MOB3C, CNTNAP5, MIR3619, C1orf122, IL17RA, QNG1, LRRCC1, OLA1,
PCYT1A, F11R, GPRIN3, DDTL, DNAJC7, PELI3, MIR4279, RAB34, H2AC1, LMO1, KHDRBS1, ABCF2, ASNSD1, MAP1LC3A, BRCC3, CXorf58, NLGN3, CDCA3, DDX10, MRFAP1, CCDC91, ADAM6, ATP5MJ, PFN4, NUP85,
HSPB7, MIR1538, KLF10, ARMC2, EPCAM, ARHGEF6, PRDX6, DUSP13B, CPSF7, LOC554206, FYB2, PAK5, FZD8, NDRG3, GPN2, HOXB6, NEDD4, MAP1S, BLTP1, COQ5, CADM4, DAPP1, AAA1, PGPEP1, ANAPC4,
LIX1, PPIB, PTPRE, PLAAT3, DGKH, RASA3, ARB2BP, ERLIN2, MCAT, CXorf65, PAIP2, IKZF1, ASCL5, KRAS, NOC3L, MLLT3, ACY3, RCC1, KCTD8, ARHGAP33, NOP56, ARV1, KLHL21, LINC00472, LAMTOR5,
PDE7A, ARMCX4, LSG1, DBN1, GPRIN1, RCN1, RAB3GAP1, BRPF3, DHX15, NBPF1, NPC2, CLDN4, HAUS3, CEACAM4, FER1L6-AS1, CPEB2, GCC1, H2BC10, JAK1, GTPBP4, DMRTC2, FAM20C, ASPSCR1, AAK1, IDH3A,
GLYATL1, REEP5, ARMCX2, CHKB, ELP2, IL17RC, DRG2, BEND3, ELF3, CWC27, BBS12, FMNL3, OSCAR, MIR941-1, CEP68, PLPPR3, MAL2, INKA2, DDA1, CIMIP2B, LGI3, ARF5, CSAD, BHLHE41, HDHD5,
DCPH1, MRPL12, ODAD1, C6orf89, LIME1, CCKAR, DKK1, MAOA, LIPG, CHMP2A, PTPN22, OTUB1, BARD1, IZUMO4, SERTM2, GNL2, H1-0, EPM2AIP1, EPOR, SVBP, OGDH, PLEKHG1, LOC339166, DPYSL4, LOC100132356,
PELI2, CDK5R2, FASTKD3, LOC100506474, MAB21L1, CDK11B, IFFO2, MSL3B, LOC283335, DDX21, FHL3, ANKH, AP3B2, KMT2D, DEPTOR, MIR191, FAM91A1, PRPF40B, PASK, NAA20, OSBPL5, CTH, MYBPHL, RCBTB2, MED24,
GALM, PPP1R14C, CCDC149, EXOSC7, PDE12, SPMIP3, HEMK2, ATP6AP2, FAM120AOS, ACAT2, NPLOC4, HMBS, CBFB, PPP1R17, EMC4, NFKB1, H3C3, OTOAP1, GGT5, CACNG8, RIMOC1, AEBP2, OR4C46, NT5C2, CHSY1,
PRKACA, PLCE1, GFOD2, C11orf71, DUX4L8, ITGB5, CD244, ARC, CSNK2A2, MAFG-AS1, C2CD4C, EIF3A, OLFML2B, DMXL2, GALNT3, NCAPH, GLIPR2, PIGX, ERICH1, CNTD1, DCTN6, POLR3G, NFASC, CORO1A, IFT122,
HDAC7, CRYM, MKNK2, NDUFAF8, IFI30, GLCCI1, C5AR2, DUX4L6, PILRB, LYSMD2, DAB1, GUCA1C, MORC3, FSCN2, CCT8, FAM225B, LTBP1, CEP78, PHTF1, REX1BD, CDKN2AIP, PRLHR, ESRP1, H2AC11, LINC00111,
QTRT1, ALOXE3, ANKRD13C, ARHGAP4, BCRP2, ANKRD33B, CCDC88A, FLAD1, CAMKV, IFITM2, LOC113230, PTBP3, GPM6B, CYP27A1, MAU2, PPIG, CATSPER1, ITPRIP, GRIK1, LYSMD4, CTSF, PCDHA11, RB1CC1, ALG1, MMP24,
LZTR1, MYOZ2, RCAN2, MTHFD1, DGCR2, NCAPG, OMG, NAPRT, MN1, LOC148413, AUP1, GC, FRS3, FNDC1, LMF2, GTF3C4, RAB40C, POU6F1, CDH4, GOSR1, TEPSIN, HSD17B10, BAIAP2L1, C1QL4, MIR17HG,
GABRE, GSTP1, TMEM250, RBM41, HECTD2, ICE1, MIR125B1, CEP135, MRPL15, LOC647323, BSCL2, CDAN1, PMM1, PPM1H, NGB, PRDX3, NLN, NFKBIE, PSMD8, MIR1179, IL40, PIAS1, GLT1D1, BCL2, FKBP5,
FCER2, PRAMEF12, DRC3, METTL18, PBX3, HYCC1, PTGS2, GPATCH2, PINK1, MYLK, NCOA5, IL2RG, IPO5, DFFB, DPP8, CSNK1D, CHST15, C21orf58, EPHB3, BARHL1, CTSO, OAZ3, CXorf38, NAP1L3, IFT22,
MKI67, AIFM1, RAB11B, PRDM8, EIF4G2, MIR4669, AGPAT3, LCN12, NPHP3-AS1, ADAMTS1, AGBL5, LOC100507564, FAM162B, PSMD11, MAPK13, MTA1, ATP5IF1, FOXL2, DEAF1, MTMR1, OSGIN1, RASA4, GGA3, ODF2L, PCID2,
NR4A1, MAPK1, PIGL, DHODH, FCHO2, DNASE1L3, PABIR3, LOC641746, MIR4310, LINC01011, KHNYN, NCBP1, ARMH4, NUP214, LYRM9, LOC400958, PTPMT1, MRPL36, ERP27, CCT6A3P, CEP57L1, LOC100128573, ZNG1A, MIRLET7BHG, MIIP,
MRC2, GNA12, PARVA, C1orf53, MIR181B1, LOC440028, NAP1L2, ENY2, GLO1, FAM89B, MIR941-3, CDC5L, AGFG1, ATAD1, APLF, LDB1, LINC00028, CCDC148, RFC2, MAGEH1, MFNG, FRMPD4, NRROS, FAM117A, KLK14,
KLHDC8B, RAB26, LAX1, ADIPOR1, MS4A6A, FDXACB1, KLK1, H2AC8, MXRA7, PIK3CG, DMAP1, GALNT18, FAM24B, LOC100128398, ARHGAP25, DARS2, HSD3B7, ASB13, ANKRD45, FYN, ANKRD36B, NOL4L, CD47, ATP5F1E, CHRNA5,
JMJD1C, ADRB3, PGAP3, MPDU1, CCDC167, MCMDC2, FBXL8, ACTA2, PDCD6IP, MIR554, ATP2A1, MUC1, PARD3, MIR760, LRRC61, ASCC3, PSCA, ITM2C, CACNA1S, MORN4, ASB1, MCCC1, BDNF, CORO2A, GDF5,
NCAPG2, GSC2, MCU, KITLG, CCSER1, QRSL1, FUOM, ILF2, MIR2277, KIRREL1, QRICH1, IPCEF1, GORASP2, PPP6R1, DNAJC6, MIGA1, RAB11FIP2, CCNYL1, MEF2D, MST1P2, COL7A1, OSGIN2, PHLDA2, CSRNP3, BTBD7,
CPLX1, LAGE3, MTHFD1L, PBDC1, RAD21-AS1, RAB31, CTSZ, ITSN1, CAPRIN1, ARPC5, MIR2110, PCDHGA4, IMP3, MYC, CENPA, PTN, NKIRAS2, LGALS3, CEACAM18, FAM168B, MCM3AP-AS1, GCHFR, AMMECR1, L2HGDH, FAS,
GIPC2, MLEC, MAGED4, HTR1A, HIBCH, KIF7, CCDC150, LOC100132352, HPS3, AP1B1, PANK1, ERCC6, P3H3, MMP9, MTX2, KAT6A, COL26A1, ANKS1A, NUDT3, NPL, COX6A1, ADPRS, ABCA2, LINC02908, MPHOSPH10,
ALCAM, LOC728323, LRRN2, GGT1, COL25A1, PARP1, CRIP2, FGL1, PRDX5, MIR3649, CCDC170, CDA, MBTPS2, FBXO27, FLJ30679, SACK1G, GPR19, LOC400940, PRKD1, MIR1205, AGK, PHF21A, MRPL54, AMIGO3, COL23A1,
CENPC, COPZ1, ERMP1, ISL2, PCGF5, AGBL2, PSMG4, MET, EPHX2, CDKL5, GPR68, MYO7A, SACK1A, FAM110A, DLL3, PDK1, DHRS1, C16orf46, RECK, DUSP19, PTTG1, HEXD, BLTP2, TLNRD1, PNOC,
EFNB3, BCL2L2-PABPN1, PRR16, PLPP5, CHCT1, LOC100130417, MBNL1, GHDC, AVPR1A, CORO6, MIR4426, PHOSPHO2-KLHL23, MRE11, CADM3, GCSAM, MAP7, ARIH2OS, DAGLB, LRRC3C, CAMK1G, ATG4A, CYB5R1, PACSIN3, DDX11L2, NUP62CL,
FBXL16, HEXA-AS1, GPX8, GYS1, LOC145837, KRT3, CATIP, CREBZF, LOC100499489, LOC100134868, PIGC, POGZ, CNIH4, SLC9A3-OT1, AP2A1, KIFC3, AGAP1, COX16, B3GAT3, ELAC2, CD276, MPRIP, LOC389332, C10orf67, C17orf75,
NHLRC4, LRRK2, CHFR, HBB, FAM111A, H2BC17, HOXA3, LYPD4, DHRSX, GPC3, DHDDS, NAP1L5, LYRM2, DIMT1, MRPS31, LPGAT1, FOXA3, NUBP1, ARX, FAM219A, MIR632, PCYT2, LOC148709, ARF3, ATG2A,
HMG20A, DPF2, PRICKLE2, LRP8, MOXD1, TOP6BL, ARHGEF7, AASDHPPT, ERVK13-1, EIF4H, FBXO45, MIR1323, PMS2P4, MUSK, ADI1, CRYBA2, FRK, AKAP6, LOC100131655, EI24, MIR181A1, KDM8, LOC100130093, MECR, MIPEP,
ARHGDIB, LAG3, ANKRD46, RAB42, VPS26C, LOC100130880, MAFF, AVL9, CAST, PRKAA1, RBM17, PDCD1LG2, DDAH2, DCLRE1A, LOC100288911, MELTF-AS1, CDK18, CENPM, PNPLA3, ERO1A, DYM, PRR20B, CXXC5, AP1G1, MAP3K9,
LACC1, AGBL3, CMTM8, COLEC12, MTERF3, CHAF1B, POLR3GL, HOXC13, FOXRED2, GFM2, KCTD18, C11ORF48, MIR4706, INTS4, PTPDC1, FN1, NPPA, RIPOR3, MIR5100, OPN3, ADAM22, PRKCQ, CDHR2, MAPK8, HOMER1,
ARGLU1, PRKDC, MXD1, QPCTL, PDXP, MIR346, MAGIX, ERC1, MIR4258, CIMIP5, MIR4787, RBM22, COX10, NOMO1, KIF1A, ADAMTS9, C1QBP, MRPS21, CNKSR1, CILP2, PRTFDC1, SHLD1, FUNDC1, CEP15, CDKN2A-AS1,
APOA5, RBBP8, CLUHP3, RALBP1, ENO3, ATF4, CDK11A, CHEK1, ZNG1B, CHDH, ADGRF5, IFT46, C8orf44-SGK3, ATP5F1D, NANP, PSME3IP1, KIF21A, RAB4B-EGLN2, OSTF1, CERCAM, LY6E-DT, MOGS, BOLA3-DT, EFL1, C1D,
DEFB136, MYL12A, DUSP26, KCNH2, ALDH1A2, MIR769, APLP2, GABRQ, PPIH, KLHL23, NME9, B4GALT1, ARHGAP26, MIR4690, C22orf31, ADAM28, PCDH7, PARP12, CNIH3, HSPH1, DUSP8, CACNA2D4, HNRNPH2, DNAJC17, DTL,
OTUD7B, ERBB2, KDM4A, CIZ1, PGAP2, COX7A2, DPH2, ANO1, LOC100506083, PMS2P1, CCNI2, CDT1, PIDD1, NAGLU, EXOC8, LRRIQ3, PCED1B, DNMT3L, ANAPC16, COX6B1, MMP11, RBM43, MIR4766, BOK, LOC100289561,
KNOP1, LGR6, DYNC1I1, DENND6B, GSDMD, ADCY1, RUBCNL, PARL, NUFIP2, ALG9, PPP1R3B, RLIG1, PCBP1, PPM1E, NUDT1, C11orf24, CPO, KRTAP4-11, CCDC38, MOV10, MIR3665, HYMAI, CENPS, CAHM, MYO10,
MIR4754, MAVS, MIR935, EXOC3, CUL2, MZT2A, GTF3C2, PIKFYVE, NUP50, DLX6, C18orf54, ABL2, KANSL3, LINC00473, CCND2, ANGPT2, MSANTD3, MIR345, NECTIN3, KLRG2, PACRGL, CTNNBIP1, ARMCX1, MMAB, LDLRAD3,
LOC646471, PHYHIPL, NFIC, AFF1, CHST7, RAP1GDS1, FBF1, GSG1, HMGN5, TEDC2, MCHR1, MIR1224, ACTR1A, C9orf40, JAZF1, GLRA3, PPL, GCM2, FAM149B1, IGDCC4, BCKDHA, NOL4, MTMR3, NTN1, CDC42,
AP5S1, LOC256880, QSER1, ERCC4, CDRT4, MTRNR2L6, CCN2, CLPTM1, DOK4, MIR3134, FBXO42, FXR1, CMPK2, FSCN1, NME5, MIR4716, CCL16, FAM149A, HJURP, LOC286083, AZIN1, KCNH4, MIR4772, PARP2, LINC00471,
AKR1B10, GTF2A1, LSM14A, RAB2B, NASP, ANGPTL4, C10orf71, P4HA3, LINC00474, BMPER, HHEX, PAQR4, LOC154449, HOXB4, GRPEL2, NCEH1, ACSF3, ARPC4-TTLL3, MLH3, FIBP, LAPTM4A, MRTFB, CUZD1, DOCK8, PAQR8,
GPR18, FCSK, CCP110, FBXO48, ARHGEF2, HBG2, AMIGO2, CAMK2D, PLA2R1, RAB33A, NCLN, NUDT15, RBM48, PBK, MAK16, KRT10, RBPMS2, STUM, GK5, LIAS, NOD1, KCNK12, GUCA1A, PHLDA3, LCA5,
DDOST, HBM, IK, TMEM121B, EMB, COASY, ELN, LOC100294362, PIGH, MTARC2, ANGPTL5, LSM12, DSCAM, PKD1, RAB3C, NOL12, GRAMD2A, IL17RD, DIO3, PDPR, DPH5, GLRA2, MCFD2, POLG, ARFGAP2,
MIR4442, MC1R, DUSP7, PXDC1, PDXK, GRIN2D, GOT1L1, NAMPT, KCTD11, FAR1, ACP2, MYLIP, HSD11B1L, N4BP2L1, REEP1, MIPOL1, HTR6, RAD21, CIRBP-AS1, MARCHF2, ITPKC, MED23, ITGB2, GMPS, PPP2R5A,
ARAP3, ACTN3, CHCHD6, ARID4A, KIF5B, FUT1, GFRA3, LOC338963, CCN1, INPP5A, EGR4, FANCI, CCDC6, EBNA1BP2, IER5L, KCNA1, NEK4, ATOH7, DUSP28, CCDC180, NAPEPLD, CCDC146, KDM4C, ATXN10, NOP58,
KIF15, ESYT2, PLEKHM3, FKBP1B, NR3C1, MAP1B, ARRDC1-AS1, DUSP14, BAG4, LOC654342, CLTB, E2F1, JPH2, EBPL, NANS, ERCC2, CHMP4A, LOC642852, GNAI1, DHFR, ANXA1, GLIPR1, P2RX3, MFN1, FRMD6,
NBPF15, CD53, RBM12, FAT2, CDK17, ENG, POLR3C, OMA1, ELAVL1, CFAP119, INTS8, DRG1, DOK3, MSC, CEP250, PDE4DIP, NPY2R, PRDM1, LMAN1, MKLN1, GPR22, LRP1B, C11orf68, RAP1A, KIAA0586,
ALDH6A1, KRT33A, ARPC3, MIR654, ATG16L1, ESCO2, ADGRL2, AK8, RFWD3, GAGE12H, GAK, LATS2, CHMP2B, FAP, ANXA5, HMGB2, KIF18B, MKS1, ATG12, RBBP7, FAF1, ETFRF1, ERCC1, KCNH3, NRBP1,
LCN2, BCKDHB, IFI16, ATP1A3, CREBRF, PXT1, ARHGAP44, FLRT3, CYP27C1, MIR4437, RASSF5, MYO1G, PRPF6, RBFOX1, ALAS1, OGT, ATP6V1G2, GPR20, PIERCE2, GALE, LOC339529, MIR126, ACOX3, KANSL1L, GLMN,
CACYBP, MIR4648, CCZ1, PIAS4, FXYD3, KCTD16, MAP1LC3C, LOC643387, DOCK11, BKGD, KICS2, KCNK4, CCDC90B, LOC100288974, IRX5, HOXC5, RET, BCAT1, ARSD, CTU2, TENT5C, RASSF4, GPC1, FYB1, PLCL1,
LOC646214, ATP5F1B, DMPK, LMO4, POLR1E, ABCD3, GART, MIR646HG, BLVRA, PLXNA2, MED6, PET100, RAD23B, BRICD5, FAM95B1, MAP2K4, B3GNT8, LDB3, DENND11, RASSF9, DHRS4L1, NADSYN1, PPP1R14A, SLC75A1, DBF4B,
AGAP11, LRRTM3, MAGED1, DCK, COP1, NT5M, CCNP, ISCA1, R3HCC1L, IKBKE, PSMG1, ARFGEF2, PIGP, EVC2, ARL15, HMBOX1, PEMT, ARRDC1, NUP58, NGDN, LOC100507424, RARA, FMNL1, HDAC2, GTF2E2,
CTTN, DEFB106A, MTBP, PLPP6, GNG11, LOC652276, DEPDC4, CCDC116, PKMYT1, ANKRD40, LYNX1, METAP2, HOXA13, DNAAF4-CCPG1, PAN3, MIR670, PHF24, HDAC9, DUS2, MBD4, CACNG3, PLEKHH3, CCNB2, LOC645166, RABEP1,
IL2, AHDC1, DIPK1B, PRMT2IP, C5orf15, HOXB13, LOC100379224, POMT1, APBB1, PSMG3, IQCF6, ITGAE, MMACHC, PTPN23, MPIG6B, CTDSP2, FIGNL1, CA3, MSRA, GALK1, FAM74A1, FBXL13, PSMA7, GP1BB, MRPL27,
MIR4646, PI4K2B, HBBP1, NAB1, IL32, FBXO44, MIR4738, NUP93, DNAJB12, HSD52, FCRL5, CFAP92, PHIP, LRRC49, HOTAIRM1, OVCA2, HIF1A, KISS1R, NAA50, IL18, VPS35L, CHD7, PPP4R2, BEGAIN, GEMIN6,
CCDC181, ATF7IP, NIPSNAP3B, ELMOD1, HECTD3, HOXC9, SINHCAF, PKIA, KLF16, ENTHD1, ASB6, CSPG5, PLCXD3, AP3D1, NR6A1, MIR943, LEMD2, CREBBP, MIR3191, RAD52, HSPA4, GPATCH1, ARFGEF3, COMMD3-BMI1, EEF1A2,
GPR88, PRRX1, LGR4, LARP6, CCDC40, PIWIL2, ATMIN, MIR4708, DGKI, F2R, GGCT, MDC1, NUDT18, CCDC184, OGFOD1, H2AC19, LCMT1, IQCN, LOC388242, PLEKHM2, DBNDD1, NRG3, MIR3667HG, KCNIP1, ATP8A2,
MOB3A, DPY19L2, PARM1, FKBP1A, PML, PRKCD, CNP, CYFIP2, CCDC24, PGAP1, ABCC2, FLNC, CATSPER2P1, ATP6AP1, KAT2A, FBXO24, LINC00115, HEATR5B, RANBP3, NR2E1, NAA10, MIR1197, ILF3, ATPSCKMT, CAMK1,
MIR137, GPATCH4, MAP9, IGF1R, H3C13, LRR1, PARP15, PNPLA7, FAM201A, MCF2L, EGR2, H1-2, SMIM26, DAZAP2, PRKY, AOPEP, LRTOMT, NFATC2IP, DENND10, DNAJC8, NFKBIL1, GET3, ISL1, MXI1, BLOC1S4,
MID1, NOP10, NDUFS3, CCT7, HECW2, POP7, DCAF4, CADM1, H2AC21, CPT2, CERS4, ARHGAP39, CYB5A, IFT57, ATP5MC1, CTC1, EIF4EBP2, AMFR, ABCD4, EIF4E1B, FLJ45079, CEP112, OSMR, GCOM1, IER3IP1,
PROSER3, CDH23, GPR55, NDUFB4, MTG2, PRSS45P, PLOD2, FAM180B, AASDH, CBX1, METTL1, PLCD3, HPS5, NFIX, PTER, DPP7, GRK6, AQR, FAM156A, GH1, ORC3, DLAT, ARL6IP4, HAT1, MFGE8,
RASA2, FANCF, KDM2A, CPLX3, IL17RB, LDHAL6A, ATP6V0A2, ITPRIPL2, GDAP1, EGFL7, LRP10, CCL20, NFYB, EIF5A2, FOXK2, ADCY3, ANTKMT, NEURL2, PPP1R42, KIN, CELSR3, MT1IP, LRPAP1, IFTAP, PARD6G,
BRCA2, CYBRD1, EPHA4, RABL3, RARS1, PRM1, MEGF8, ATP6V0C, LOC100130987, NCAN, RFT1, CLDN12, EIF3J, LOC285768, ELANE, ALKBH7, KAT5, ICMT, PKD1P1, NIN, PPM1K, LOC100507462, MEST, FAM27B, BORCS7,
MATCAP2, JAM3, CD19, POC5, LOC100289511, KLHL2, GLRX, CHCHD1, CDC26, RFLNB, CMTR1, HSDL1, MYH2, GALT, MIR4750, EBF1, POR, MON1A, BAIAP3, MIR4472-2, NOM1, ADAMTSL1, CHMP5, CFDP1, PIGM,
AURKA, LYPD6B, GRAP, DTX4, CNMD, SPRING1, MOCS3, LOC100499194, FEM1C, PCOLCE, DNAJC15, LDAH, MBD1, DTNBP1, MIR4520-1, HAVCR1, KAZN, PPIA, PDRG1, MMD, PCSK1, CFAP36, HOXA5, MYOM3, MAP3K5,
PPP1R21, AP3M2, M6PR, MIR3661, LASP1, HAGH, LOC646903, FBXL14, GXYLT1, LIAT1, NEU3, BMP1, ACOX2, FASTK, PPP2R2D, LOC100288842, KCNN3, PRORP, EMC6, ORMDL2, KRTAP2-4, LOC253573, OSBP2, NEIL3, ARID4B,
LATS1, ADGRE2, MBOAT1, NEFL, NAT8B

Link: http://www.ncbi.nlm.nih.gov/gene/5978
